Gene set: Severe combined immunodeficiency due to DNA-PKcs deficiency ORPHA:317425
Species: Homo sapiens
Database: Enrichr library Orphanet Augmented 2021
Set type: genes associated with a disease
Resource: http://www.orphadata.org/

Genes (101):
ACACA, ANAPC1, ARHGAP11A, ASPM, ATAD2, BAZ1B, BRCA1, BUB1B, CAD, CAPRIN1, CBX5, CENPE, CENPF, CENPI, CHD4, CIP2A, CKAP5, CNOT1, CSE1L, DHX9, DNA2, ECT2, EPRS1, ERCC6L, FANCI,
GEMIN5, GMPS, GSTCD, GTF3C4, HAUS6, HEATR1, HELLS, HNRNPU, HUWE1, IARS1, ICE1, INCENP, IPO5, IPO7, IPO9, KIF11, KIF14, KIF15, KIF23, KNL1, KNTC1, KPNB1, LARS1, LRPPRC, MCM10,
MCM4, MCM8, MDN1, MSH2, MSH6, MTOR, NAA15, NCAPD2, NCAPD3, NCAPG2, NDC1, NSD2, NUP153, NUP155, NUP160, NUP205, PAICS, PDCD11, PFAS, POLA1, POLQ, POLR1A, PPAT, PRC1, PRKDC,
PRPF8, QSER1, RAD54B, RFWD3, RIF1, RRM1, SF3B3, SMARCC1, SMC1A, SMC2, SMC4, STIL, SUPT16H, SUV39H2, TASOR2, TICRR, TOPBP1, TRRAP, UBR5, UHRF1, URB1, UTP20, WDHD1, XPO1, XPO5,
XPOT
